Gene set: BIOCARTA_TCRA_PATHWAY
Species: Mus musculus
Database: MSigDB 2026.2.Mm, BioCarta pathways
Description: Lck and Fyn tyrosine kinases in initiation of TCR Activation. T cell activation is initiated by recognition of antigen by the T cell receptor (TCR) in the context of Class II MHC on an antigen-presenting cell. The T cell receptor contains multiple subunits and interacts with several factors to transduce antigen-stimulated T cell activation. One of the key steps that initiates receptor activation is the tyrosine phosphorylation of TCR subunits by the src family protein kinases Lck and Fyn. T cell receptor phosphorylated by Lck and Fyn recruits the ZAP-70 protein kinase to the receptor complex, which becomes activated and stimulates downstream pathways like the Map kinase cascade. The CD45 protein tyrosine phosphatase activates Lck and Fyn by dephosphorylating these proteins and is required for TCR activation. Association of the CD4 coreceptor with Lck may also be involved in Lck activation.

Members (9):
Cd247 Cd3d Cd3e Cd3g Cd4 Fyn Lck Ptprc Zap70
